Organism: Mus musculus
Source: miEAA, GO Annotations indirect mature

microRNAs (2):
mmu-miR-694, mmu-miR-297a-5p

microRNA set: epinephrine transport (GO:0048241)
